GO term: post-embryonic development
Species: Aspergillus nidulans FGSC A4
Database: Gene Ontology annotations
Description: The process whose specific outcome is the progression of the organism over time, from the completion of embryonic development to the mature structure. See embryonic development.
Identifier: GO:0009791
Parent terms: is a multicellular organismal process; part of multicellular organism development
Aspect: biological process
Evidence codes: IEA electronic annotation

Genes annotated directly (1):
- flbD (protein flbD): involved in, IEA
